hsa-miR-628-5p
Homo sapiens, ENCORI (starBase), predicted sites supported by Argonaute CLIP-seq

Targets (1400):
AARS1 ABAT ABHD2 ABHD5 ABI3BP ABL1 ABL2 AC015813.2 AC048338.1 AC048338.2 AC068547.1 AC105052.3 AC116366.1 AC118553.2 AC132217.2 ACBD3 ACP1 ACP2 ACTG1 ACVR1B ACVR2B ADAM10 ADAM19 ADARB1 ADCY9
ADD1 ADGRL2 ADIPOR1 ADIPOR2 ADO AEBP2 AEN AFF1 AFF4 AGPAT3 AHNAK AHR AICDA AIFM1 AKAP11 AKAP13 AKR1B1 AKTIP AL096711.2 AL135905.2 AL138752.2 AL358472.7 AL365205.1 ALCAM ALDH5A1
ALG2 AMFR AMMECR1 AMOTL1 AMOTL2 ANGPTL2 ANK2 ANKFY1 ANKLE2 ANKRD13C ANKRD17 ANKRD39 ANKRD46 ANKRD50 ANKRD52 ANO6 ANP32E ANTXR1 ANXA5 ANXA6 AP1S2 AP3D1 AP3M1 AP4E1 APAF1
APC API5 APLN APPBP2 APPL1 AQP4 AREL1 ARF4 ARFGEF2 ARHGAP32 ARHGAP35 ARHGDIB ARHGEF12 ARHGEF6 ARID1A ARIH1 ARK2N ARL13B ARL5A ARL5B ARL8A ARLN ARMC8 ARPC5 ARPP19
ARRDC3 ASAH1 ASAP1 ASCC3 ASF1B ASH1L ATAD1 ATF1 ATF3 ATG13 ATP11A ATP13A3 ATP2A2 ATP2B2 ATP5MJ ATP6V0A2 ATP6V0E2 ATP6V1A ATP6V1B2 ATP6V1C1 ATP8A1 ATP8A2 ATPAF1 ATXN1 ATXN3
AURKA AUTS2 B4GALT1 B4GALT5 BABAM2 BAG2 BAZ1B BAZ2A BBS4 BBX BCAP29 BCAT1 BCL10 BCL2 BCL2L11 BCL7B BCLAF1 BEND7 BEX3 BHMT2 BICD2 BIRC3 BIRC6 BLCAP BMPR2
BNC1 BNIP2 BNIP3L BPNT2 BRD10 BRD9 BRK1 BRMS1L BRWD1 BTBD1 BTF3L4 BTLA BTN2A2 BTRC BZW1 C18orf32 C1orf198 C1QTNF6 C3orf52 C5orf24 C6orf89 CA12 CAB39 CABLES1 CACNB2
CACUL1 CALM1 CALM2 CAMK4 CAMTA1 CANT1 CANX CAPN1 CAPN5 CAPRIN1 CARD8 CASC3 CASK CAV1 CAV2 CBL CBX3 CBY1 CCDC127 CCDC174 CCDC6 CCDC86 CCND2 CCSAP CCSER2
CCT6A CD276 CD44 CD46 CD59 CD80 CD93 CDC37 CDC42BPA CDC42EP3 CDC42SE2 CDC50A CDC73 CDCA8 CDCP1 CDH5 CDIN1 CDK19 CDK5R1 CDK6 CDKN1B CDON CDS1 CEBPA CEBPD
CELF2 CEMIP2 CEND1 CEP290 CEP78 CEP97 CERS2 CERS5 CERS6 CGN CHCHD3 CHD9 CHMP3 CHPT1 CHRNA2 CHST15 CHSY1 CIAPIN1 CIT CKAP5 CLIC4 CLIP3 CLOCK CLTC CMPK1
CMTM4 CMTM6 CNN3 CNOT2 CNPY4 CNR1 CNTNAP1 CNTNAP2 COA5 COIL COL4A1 COL4A4 COL4A6 COL5A1 COL5A2 COL7A1 COQ7 CORO1C CORO2B CPA4 CPEB2 CPSF6 CPSF7 CREG2 CRIM1
CRTC2 CRTC3 CSNK1A1 CSNK1A1L CSNK1G1 CST3 CTDSP2 CTNND2 CTSZ CTTNBP2NL CYB5D1 CYB5R3 CYP2U1 DAP DAPK1 DAZAP1 DAZAP2 DBNDD1 DBNL DCAF12 DCAF16 DCK DCLK1 DCP1A DCP2
DCTN4 DCTPP1 DDAH1 DDI2 DDIAS DDX17 DDX3X DDX54 DEK DENND11 DESI2 DHDDS DHFR DHX40 DIABLO DIDO1 DIO2 DIP2B DIS3 DIS3L DIXDC1 DKK3 DLG5 DNAJB1 DNAJC16
DNAJC5 DOCK5 DOCK6 DPAGT1 DPY19L3 DPYD DST DSTYK DUS1L DUS4L-BCAP29 DUSP1 DUSP3 DUSP5 DUSP6 DVL3 DYRK1A DYRK2 E2F1 E2F3 EAF1 EDA EDN1 EEIG1 EFR3A EGFR
EHD1 EIF2B1 EIF2S3 EIF4ENIF1 EIF4H EIF5 ELAVL1 ELK4 ELOVL1 ELOVL2 EMC4 EMSY ENAH ENC1 ENDOD1 ENG ENPP1 ENTPD6 ENTR1 ENY2 EOGT EP400 EPB41L4B EPHA3 EPS15
ERAP1 ERBB3 ERC1 ERCC8 ERGIC1 ERI2 ERLIN1 ERLIN2 ERRFI1 ESRP1 ESYT1 ESYT2 ETNK1 EZR F3 FABP3 FADS1 FAM114A2 FAM131B FAM13B FAM168B FAM169A FAM199X FAM219A FAM222B
FAM241A FAM3A FAM3C FAM91A1 FAR1 FBLIM1 FBN2 FBXO33 FBXO46 FEM1B FEM1C FGF1 FGFR2 FHIP1A FHIP2A FITM2 FKBP15 FKBP1A FLG FLNA FLNB FLOT2 FMNL1 FMNL2 FMNL3
FMR1 FNBP1L FNIP2 FOXK2 FOXO3 FOXP1 FRMD4A FRS2 FSCN1 FSTL1 FTO FURIN FUT8 FUT9 FXYD6 FZD3 FZR1 G3BP1 G3BP2 GAA GABRA4 GABRB2 GALNT1 GALNT16 GATAD2B
GDI2 GEMIN4 GFOD1 GFRA1 GGA3 GGCT GINS1 GLCCI1 GLIPR2 GLYR1 GMFB GNAS GNB1 GNL3L GNPTAB GOLGA7 GOLGB1 GOLT1B GP2 GPATCH2L GPATCH4 GPM6A GPRC5A GRAMD2B GRAMD4
GRK3 GRPEL1 GRSF1 GSE1 GSK3B GUCY1A1 GUCY1B1 GXYLT1 H1-0 H2AC4 H2AZ2 H3-5 H4C5 HACD2 HADH HADHA HBP1 HDDC2 HDLBP HECA HECW2 HEG1 HERC4 HHIP HIBADH
HIC2 HIF1AN HIP1 HIPK1 HIPK3 HIRA HIVEP3 HLA-DRB5 HMGA2 HMGB3 HMGCR HMGN2 HMGN3 HMOX1 HNF4G HNRNPA3 HNRNPC HNRNPU HOOK1 HOXA13 HOXB9 HOXD13 HPS5 HSPA12A HSPA13
HSPB7 HSPH1 HTRA1 HUS1 HYCC1 IBTK ICMT IFIT2 IFNAR1 IFT122 IFT70A IGDCC3 IGF1R IGF2 IGF2BP1 IGF2BP2 IGFBP3 IGFBP5 IGHMBP2 IGSF3 IKZF3 IL17RD IL1R1 IL6R IL6ST
ILK IMPACT INHBA INSIG1 INSR INTS10 IP6K1 IPO8 IPO9 IREB2 IRF4 IRS1 IRS2 ISCA1 IST1 ITGA1 ITGA2 ITGB8 ITPKB ITPRID2 ITPRIP ITPRIPL2 JADE1 JAG1 JARID2
JAZF1 JCAD JRK KANSL3 KAT6A KAT7 KBTBD6 KCNB1 KCNC4 KCNMA1 KCTD12 KCTD15 KDELR3 KDM2A KDM5B KDM7A KIAA0408 KIAA0930 KIAA1191 KIAA1549L KIAA1958 KIDINS220 KIF2C KIRREL1 KLF12
KLF9 KLHL2 KLHL9 KMT2C KMT2E KMT5B L2HGDH LAPTM4B LARP1 LARP4B LARS2 LASP1 LATS1 LATS2 LCOR LDLR LDLRAD3 LETM1 LIFR LIMD1 LIMD2 LIMK2 LIN28B LIN7C LMBR1
LMLN LMO7 LNPK LNX2 LONP2 LOXL3 LPCAT1 LPL LPP LRIG2 LRP6 LRR1 LRRC58 LRRC8A LRRTM2 LSM14A LUZP1 LYN LYPLA1 LZTS3 MACC1 MACF1 MACIR MAF1 MAGEF1
MAGI3 MAGT1 MAN1A1 MANEAL MAP1B MAP2K4 MAP3K1 MAP3K12 MAP3K14 MAP3K3 MAP3K7 MAP4 MAPK1 MAPK4 MAPKBP1 MARCHF6 MARK4 MAT2A MATCAP1 MATCAP2 MAU2 MAX MBNL1 MCC MCFD2
MCL1 MCM2 MECOM MECP2 MED1 MED13 MED13L MED21 MEF2C MEIS1 MEIS2 MESP1 MET METAP2 METTL16 MEX3A MEX3C MFN2 MGAT1 MGAT4A MGLL MIB1 MIDEAS MIER2 MIER3
MIGA1 MIMS2 MKI67 MKLN1 MLEC MMP16 MMS22L MOB2 MON2 MPHOSPH6 MPZL1 MRAS MRPL19 MRPL49 MRPS10 MRPS16 MRPS27 MRTFB MTDH MTG2 MTHFD2 MTUS1 MTX3 MXD1 MXD4
MYCT1 MYL6 MYO10 MYO1B MYO5A MYO6 NAA15 NAP1L1 NAPA NARS1 NAV2 NBEA NCBP1 NCKIPSD NCOA1 NCOA5 NCOA7 NCSTN NDC1 NECTIN1 NEK2 NEMP1 NF1 NF2 NFAT5
NFATC3 NFIA NHERF1 NHSL3 NIPA1 NIPA2 NKAPD1 NLGN4Y NME1-NME2 NME2 NME4 NMNAT2 NOC2L NOS3 NOVA1 NPEPPS NR1D2 NR2C2 NR2F2 NRBP1 NRBP2 NRN1 NRSN1 NSD2 NSD3
NSL1 NT5E NUB1 NUDCD3 NUDT11 NUFIP2 NUP210 NUP50 NUP62 OAS3 OCIAD1 OCRL OGT OLA1 OLFML2A ONECUT2 OPN3 OSMR OSTM1 OTUD3 OTULIN PABPC1 PACSIN1 PAIP2 PAK2
PALM2AKAP2 PALS1 PAM PAPOLA PAQR3 PAQR4 PARD6G PATL1 PAX9 PAXIP1 PBX1 PCDHGA1 PCDHGA10 PCDHGA11 PCDHGA12 PCDHGA2 PCDHGA3 PCDHGA4 PCDHGA5 PCDHGA6 PCDHGA7 PCDHGA8 PCDHGA9 PCDHGB1 PCDHGB2
PCDHGB3 PCDHGB4 PCDHGB5 PCDHGB6 PCDHGB7 PCDHGC3 PCDHGC4 PCDHGC5 PCGF3 PCNX3 PDE4B PDGFA PDGFRA PDLIM1 PDPK1 PDS5A PDXK PEA15 PEDS1 PEDS1-UBE2V1 PEG10 PELI3 PELO PEPD PER2
PFKP PFN2 PGAM5 PGAP1 PGK1 PHAF1 PHF3 PHLPP1 PHLPP2 PHTF2 PICALM PID1 PIGM PIGN PIGS PIK3CA PIP4K2C PITPNA PITPNB PKD1 PKDCC PKIA PKN2 PKP4 PLAGL2
PLEC PLEKHA5 PLEKHG4B PM20D2 PMAIP1 PNPLA3 PODXL POFUT1 POGLUT3 POLD3 POLE3 POLK POLQ POLR1B POLR2J3 POT1 PPARA PPHLN1 PPIL2 PPM1H PPM1L PPP1CB PPP1CC PPP1R15B PPP1R16B
PPP1R3D PPP2CA PPP2CB PPP3CA PPP4R3A PPP4R3B PPP6R3 PRAF2 PRDX6 PRELID3B PRKAA1 PRKAB2 PRKACB PRKAR2A PRKD3 PRNP PROX1 PRPF8 PRRC2C PRTG PSD3 PSEN1 PSMD2 PSMF1 PSMG3
PTAR1 PTBP2 PTBP3 PTCH1 PTDSS1 PTN PTP4A1 PTPN11 PTPN4 PTPN9 PTPRD PTPRJ PTTG1IP PXDN PXN QKI RAB22A RAB23 RAB31 RAB3B RAB4A RAB5B RAB8A RAB8B RABEP1
RABGEF1 RAD23B RAD50 RAE1 RAF1 RALB RALGAPA1 RALGAPA2 RAN RANBP6 RAP2A RAP2C RAPGEF1 RASSF2 RASSF3 RBAK RBFOX2 RBM15B RBM22 RBM23 RBM33 RBSN RCAN1 RCAN2 RCC2
RCHY1 RCOR1 RDH10 REPIN1 RER1 RETREG1 RETREG3 REV3L REXO4 RFK RFX5 RGP1 RGS16 RGS7BP RHOB RHOBTB3 RHOG RHOJ RICTOR RIN2 RIOK3 RLF RMND5A RND3 RNF144B
RNF187 RNF19A RNF213 RNF4 RNMT RPL17-C18orf32 RPRD1A RPS23 RPS6KA2 RPS6KA3 RPS6KA5 RRP15 RRP1B RRP7A RSBN1 RSBN1L RTF1 RTKN2 RTL10 RTN3 RTTN RUNX1T1 RUSF1 RYBP SAMD12
SAMD9 SAR1A SART3 SBNO1 SC5D SCARB2 SCD SCG3 SCMH1 SCRN1 SDC2 SDHAF2 SEC22C SEC23A SEC61A1 SECISBP2 SEL1L SELENOI SELENOS SELENOW SEMA4B SEMA4C SENP5 SEPHS1 SEPTIN11
SERTAD2 SERTAD3 SESN1 SESN2 SESN3 SET SETD2 SETD5 SETD7 SF3B1 SF3B4 SFT2D2 SFT2D3 SFXN1 SFXN5 SGMS1 SGPL1 SH2B3 SH3BGRL2 SH3D19 SH3PXD2B SHE SIAH2 SIDT1 SIGMAR1
SIK1 SIK2 SIK3 SIX4 SKIL SLC11A2 SLC12A6 SLC23A2 SLC25A39 SLC2A13 SLC30A7 SLC30A9 SLC35A4 SLC35D2 SLC37A3 SLC37A4 SLC38A1 SLC39A1 SLC39A10 SLC39A13 SLC39A9 SLC44A1 SLC44A2 SLC5A3 SLC6A15
SLC71A1 SLC71A2 SLC7A6 SLFN11 SLIT2 SMAD2 SMAD3 SMAD5 SMARCAD1 SMARCD2 SMURF2 SMYD1 SMYD5 SNAP23 SNAP29 SNAP91 SNCA SNIP1 SNN SNRK SNW1 SNX12 SNX13 SNX27 SNX29
SNX30 SORBS2 SORD SOS1 SOX9 SPARC SPCS3 SPIRE1 SPOCK1 SPRED1 SPTBN1 SQSTM1 SREBF1 SREBF2 SREK1IP1 SRP54 SRPK1 SRPRA SRSF1 SRSF2 SRSF6 SRSF7 SS18 SS18L1 SSH1
SSR1 SSR3 ST3GAL1 STAT3 STK32B STK35 STK38 STK4 STK40 STS STUB1 STX2 STXBP4 SUCLA2 SUFU SUN1 SURF4 SV2B SYBU SYF2 SYNCRIP SYNJ2BP SYP TACC1 TACO1
TADA2B TAF4B TAF8 TANC2 TAOK1 TARDBP TBC1D2B TBCC TBL1X TBL1XR1 TCF12 TCF3 TCF4 TCIM TEAD1 TENT4B TET2 TET3 TEX14 TFAP2A TFPI TGFA TGFBR2 THBS1 THEM6
THRA THRB THSD4 THUMPD1 TIMP2 TIMP3 TIPRL TLK1 TM2D2 TM4SF1 TMBIM6 TMED10 TMED2 TMEM129 TMEM130 TMEM138 TMEM178A TMEM183A TMEM200C TMEM245 TMEM255A TMEM33 TMEM39B TMEM47 TMEM97
TMEM9B TMOD2 TMX4 TNFAIP1 TNFRSF11A TNKS2 TNPO2 TNRC6A TNRC6B TNS1 TNS3 TNS4 TOB2 TOMM20 TOMM34 TOMM5 TOMM6 TOX4 TP53BP2 TP53I11 TP53INP1 TP53RK TPD52L2 TPM4 TPMT
TPX2 TRAF3 TRAF7 TRAK1 TRAM1 TRAPPC3 TRIM14 TRIM2 TRIM25 TRIM33 TRIM44 TRIM8 TRPS1 TSC22D1 TSNAX TSPYL1 TSTD2 TTK TTL TTPAL TTYH3 TUBGCP2 TULP3 TULP4 TVP23B
TXLNA TXNDC16 TXNRD1 TYW3 U2SURP UBAC2 UBE2A UBE2D3 UBE2G1 UBE2G2 UBE2J1 UBE2K UBE2R2 UBE2V1 UBE2W UBE3B UBE3C UBL4A UBN2 UBP1 UBQLN4 UBR1 UBR5 UBXN2B UBXN7
UFM1 UHRF1 ULK1 UNC119B UNC45A UPF2 UPK3BL1 UPK3BL2 UQCR10 UQCR11 USF3 USP13 USP14 USP22 USP25 USP3 USP33 USP46 USP7 UTP6 VASH1 VASH2 VCAN VCF1 VCL
VEGFB VEZF1 VHL VMP1 VPS13B VPS13D VPS26A VTA1 WASL WDHD1 WDR37 WDR4 WDR6 WDR82 WNK1 WNT5A WSB1 XIAP XIRP1 XPO4 XPR1 XRCC5 XRN1 XRN2 YAP1
YBX3 YOD1 YTHDF3 YWHAE ZBTB10 ZBTB18 ZBTB39 ZBTB44 ZC3H12C ZC3H14 ZC3H6 ZC3H7B ZCCHC14 ZCCHC2 ZCCHC24 ZDHHC7 ZFAND5 ZFP36L2 ZFP90 ZFP91 ZIC2 ZKSCAN1 ZKSCAN8 ZMIZ1 ZMPSTE24
ZNF12 ZNF142 ZNF148 ZNF200 ZNF207 ZNF232 ZNF264 ZNF276 ZNF362 ZNF367 ZNF445 ZNF451 ZNF597 ZNF618 ZNF621 ZNF638 ZNF655 ZNF70 ZNF711 ZNF792 ZNF827 ZNF862 ZNHIT6 ZSCAN25 ZZZ3
